Organism: Homo sapiens
Source: miEAA, miRWalk GO mature

microRNAs (23):
hsa-let-7e-5p, hsa-miR-124-3p, hsa-miR-125a-5p, hsa-miR-125b-5p, hsa-miR-130b-3p, hsa-miR-130b-5p, hsa-miR-16-5p, hsa-miR-181a-5p, hsa-miR-18a-5p, hsa-miR-192-5p, hsa-miR-19b-3p, hsa-miR-21-5p, hsa-miR-215-5p, hsa-miR-26b-5p, hsa-miR-375-3p, hsa-miR-421, hsa-miR-505-5p, hsa-miR-629-3p, hsa-miR-7-5p, hsa-miR-760, hsa-miR-877-3p, hsa-miR-92b-3p, hsa-miR-99a-5p

microRNA set: GO0008190 eukaryotic initiation factor 4e binding
